Gene list: MP_HERNIATED_ABDOMINAL_WALL
Species: Mus musculus
Database: MSigDB 2026.2.Mm, Mammalian Phenotype Ontology
Description: protrusions through and/or into the abdominal wall often resulting in the extrusion of viscera
Exact source: MP:0000757

Members (23):
- Sec24b (SEC24 homolog B, COPII coat complex component)
- Lrp1 (low density lipoprotein receptor-related protein 1)
- Lncpint (long non-protein coding RNA, Trp53 induced transcript)
- Nat8f5 (N-acetyltransferase 8 (GCN5-related) family member 5)
- Scrib (scribbled planar cell polarity)
- Alx4 (aristaless-like homeobox 4)
- Rpl38 (ribosomal protein L38)
- Efemp1 (epidermal growth factor-containing fibulin-like extracellular matrix protein 1)
- Pls3 (plastin 3 (T-isoform))
- Gli3 (GLI-Kruppel family member GLI3)
- Slc27a4 (solute carrier family 27 (fatty acid transporter), member 4)
- Pkd1 (polycystin 1, transient receptor potential channel interacting)
- Ptk7 (PTK7 protein tyrosine kinase 7)
- Cdkn1c (cyclin dependent kinase inhibitor 1C)
- Bmp2 (bone morphogenetic protein 2)
- Arl15 (ADP-ribosylation factor-like 15)
- Aebp1 (AE binding protein 1)
- Trp63 (transformation related protein 63)
- Pdgfra (platelet derived growth factor receptor, alpha polypeptide)
- Slit3 (slit guidance ligand 3)
- Bmp1 (bone morphogenetic protein 1)
- Cyp26a1 (cytochrome P450, family 26, subfamily a, polypeptide 1)
- Nuak1 (NUAK family, SNF1-like kinase, 1)
